Organism: Macaca mulatta
Source: Gene Ontology annotations
Aspect: molecular function
Evidence codes: IEA electronic annotation

Genes annotated directly (1):
- PNPO (pyridoxamine 5'-phosphate oxidase): enables, IEA

Further genes annotated to more specific terms (18):
ASPDH, LOX, LOXL2, RNLS, IL4I1, MAOB, LOXL1, DAO, MAOA, LOXL3, DDO, AOC1, VCAM1, LOC708053, AOC2, GLDC, GLUD1, LOXL4

GO term: oxidoreductase activity, acting on the CH-NH2 group of donors
Catalysis of an oxidation-reduction (redox) reaction in which a CH-NH2 group acts as a hydrogen or electron donor and reduces a hydrogen or electron acceptor.
Identifier: GO:0016638
Parent terms: is a oxidoreductase activity
Child terms with annotated genes: D-amino-acid dehydrogenase activity (1); oxidoreductase activity, acting on the CH-NH2 group of donors, NAD or NADP as acceptor (2); oxidoreductase activity, acting on the CH-NH2 group of donors, oxygen as acceptor (16); oxidoreductase activity, acting on the CH-NH2 group of donors, disulfide as acceptor (1)
